Relations of Homo sapiens MPZL1 in curated interaction databases, through Pathway Commons

MPZL1 interacts with ABTB2 (BioGRID) [PMID 33961781]; ACTBL2 (IntAct/BioGRID) [PMID 28514442]; ALDH1A2 (IntAct/BioGRID) [PMID 28514442]; AMIGO1 (BioGRID) [PMID 33961781]; ARF6 (BioGRID) [PMID 34079125]; ARL14 (BioGRID) [PMID 35844135]; ARL15 (BioGRID) [PMID 35844135]; ARL4C (BioGRID) [PMID 35844135]; BAIAP2 (IntAct/BioGRID) [PMID 26496610]; BTNL9 (BioGRID) [PMID 33961781]; C11orf52 (BioGRID) [PMID 34079125]; C6orf136 (BioGRID) [PMID 33961781]; CANX (BioGRID) [PMID 35271311]; CAV1 (BioGRID) [PMID 34079125]; CCDC8 (BioGRID) [PMID 24711643]; CD81 (IntAct) [PMID 32900848]; CDC42 (BioGRID) [PMID 31871319]; CDH1 (BioGRID) [PMID 25468996]; CFTR (IntAct) [PMID 36012204]; CHRNA4 (BioGRID) [PMID 33961781]; CLEC4A (BioGRID) [PMID 33961781]; CLGN (BioGRID) [PMID 33961781]; CPA2 (IntAct/BioGRID) [PMID 28514442, 33961781]; CPA5 (IntAct/BioGRID) [PMID 28514442, 33961781]; CRKL (IntAct/BioGRID) [PMID 26496610].
MPZL1 interacts with CRLF2 (BioGRID) [PMID 33961781]; CTDSPL (IntAct/BioGRID) [PMID 27880917]; CTLA4 (BioGRID) [PMID 33961781]; CXADR (BioGRID) [PMID 34079125]; CYP2S1 (IntAct/BioGRID) [PMID 28514442, 33961781]; DCAF6 (BioGRID) [PMID 36688959]; DIRAS3 (BioGRID) [PMID 34079125]; DOK7 (BioGRID) [PMID 25814554]; DTX2 (BioGRID) [PMID 35198878]; ELAVL1 (BioGRID) [PMID 19322201]; EVA1B (BioGRID) [PMID 33961781]; EXOSC4 (BIND/BioGRID/HPRD) [PMID 15231747]; FBXO7 (BioGRID) [PMID 27503909]; FCGRT (IntAct/BioGRID) [PMID 28514442, 33961781]; FHL3 (BioGRID) [PMID 25416956]; FTO (IntAct/BioGRID) [PMID 28514442]; FZD4 (BioGRID) [PMID 33961781]; GGT7 (IntAct/BioGRID) [PMID 28514442, 33961781]; GPRC5D (BioGRID) [PMID 33961781]; GYPA (BioGRID) [PMID 33961781]; H2AP (BioGRID) [PMID 33961781]; HCCS (IntAct/BioGRID) [PMID 26186194, 28514442, 33961781]; HRAS (IntAct/BioGRID) [PMID 30194290, 30442766, 30639242]; HSD17B1 (BioGRID) [PMID 33961781]; HSPA8 (IntAct/BioGRID) [PMID 28514442].
MPZL1 interacts with IFIH1 (IntAct/BioGRID) [PMID 28514442]; IPPK (IntAct/BioGRID) [PMID 28514442, 33961781]; KCNJ2 (IntAct) [PMID 32541000]; KCNK3 (IntAct) [PMID 36012204]; KIF7 (IntAct/BioGRID) [PMID 26496610]; KRAS (IntAct/BioGRID) [PMID 30194290, 30442766, 30639242, 34079125]; LAMP1 (BioGRID) [PMID 34079125]; LAMTOR1 (BioGRID) [PMID 34079125]; LGALS3 (IntAct/BioGRID) [PMID 26186194, 28514442, 33961781]; LGALS9 (IntAct/BioGRID) [PMID 26186194, 28514442, 33961781]; LIPF (IntAct/BioGRID) [PMID 26186194, 28514442, 33961781]; LY6G5B (BioGRID) [PMID 33961781]; LYN (BioGRID) [PMID 34079125]; MAPT (IntAct) [PMID 35063084]; MED21 (IntAct/BioGRID) [PMID 28514442, 33961781]; MFF (IntAct/BioGRID) [PMID 32296183]; MLST8 (BioGRID) [PMID 33961781]; MYO5C (IntAct/BioGRID) [PMID 26496610]; NHLRC3 (BioGRID) [PMID 33961781]; NOXRED1 (IntAct/BioGRID) [PMID 26186194, 28514442, 33961781]; NRAS (IntAct/BioGRID) [PMID 30194290, 30442766, 30639242]; PACC1 (IntAct/BioGRID) [PMID 28514442, 33961781]; PICK1 (BioGRID) [PMID 33961781]; PLAC9 (BioGRID) [PMID 33961781]; POLA2 (IntAct/BioGRID) [PMID 28514442].
MPZL1 interacts with PRPH2 (BioGRID) [PMID 33961781]; PTPN11 (IntAct/BioGRID/HPRD) [PMID 9792637, 10681522, 28514442, 33961781]; RAB2A (BioGRID) [PMID 34079125]; RAB35 (BioGRID) [PMID 34079125]; RAC1 (BioGRID) [PMID 31871319]; RAC2 (BioGRID) [PMID 31871319]; RAC3 (BioGRID) [PMID 31871319]; RHOA (BioGRID) [PMID 31871319]; RHOB (BioGRID) [PMID 31871319, 34079125]; RHOC (BioGRID) [PMID 31871319]; RHOD (BioGRID) [PMID 31871319]; RHOF (BioGRID) [PMID 31871319]; RHOG (BioGRID) [PMID 31871319]; RHOH (BioGRID) [PMID 31871319]; RHOJ (BioGRID) [PMID 31871319]; RNF4 (BioGRID) [PMID 29180619]; SAAL1 (BioGRID) [PMID 33961781]; SFTPC (IntAct/BioGRID) [PMID 28514442, 33961781]; SIGLECL1 (IntAct/BioGRID) [PMID 28514442, 33961781]; SLC39A4 (IntAct/BioGRID) [PMID 26186194, 28514442, 33961781]; SPACA1 (IntAct/BioGRID) [PMID 26186194, 28514442, 33961781]; SRC (BioGRID/HPRD) [PMID 11751924]; STAT3 (BioGRID) [PMID 25814554]; STX4 (BioGRID) [PMID 34079125]; STX7 (BioGRID) [PMID 34079125].
MPZL1 interacts with TECR (BioGRID) [PMID 33961781]; TENT4B (BioGRID) [PMID 26496610]; TGFA (BioGRID) [PMID 33961781]; TGOLN2 (BioGRID) [PMID 35696571]; TMEM106B (BioGRID) [PMID 33545068]; TMEM17 (IntAct/BioGRID) [PMID 26638075]; TMEM30B (IntAct/BioGRID) [PMID 28514442, 33961781]; TMEM65 (IntAct/BioGRID) [PMID 28514442, 33961781]; TMPRSS11B (IntAct/BioGRID) [PMID 28514442]; TNPO2 (BioGRID) [PMID 33961781]; TOLLIP (BioGRID) [PMID 33545068]; TRIM55 (BioGRID) [PMID 31391242]; TRIM63 (BioGRID) [PMID 31391242]; TRPC4AP (IntAct/BioGRID) [PMID 28514442]; TSPAN31 (BioGRID) [PMID 33961781]; VAC14 (IntAct/BioGRID) [PMID 28514442]; VIPR1 (IntAct/BioGRID) [PMID 28514442]; ZNG1A (IntAct/BioGRID) [PMID 28514442].